Organism: Mus musculus
Source: Gene Ontology annotations
Aspect: cellular component
Evidence codes: IBA biological aspect of ancestor; IEA electronic annotation; ISO sequence orthology; ISS sequence or structural similarity

Genes annotated directly (13):
- Atp6v1a (ATPase, H+ transporting, lysosomal V1 subunit A): part of, ISS; IBA; IEA; ISO
- Atp6v1b1 (ATPase, H+ transporting, lysosomal V1 subunit B1): part of, ISS; IBA; IEA; ISO
- Atp6v1b2 (ATPase, H+ transporting, lysosomal V1 subunit B2): part of, ISS; IBA; ISO; IEA
- Atp6v1c1 (ATPase, H+ transporting, lysosomal V1 subunit C1): part of, ISS; IBA
- Atp6v1c2 (ATPase, H+ transporting, lysosomal V1 subunit C2): part of, IBA
- Atp6v1d (ATPase, H+ transporting, lysosomal V1 subunit D): part of, ISS
- Atp6v1e1 (ATPase, H+ transporting, lysosomal V1 subunit E1): part of, ISS; IBA; ISO
- Atp6v1e2 (ATPase, H+ transporting, lysosomal V1 subunit E2): part of, IBA
- Atp6v1f (ATPase, H+ transporting, lysosomal V1 subunit F): part of, ISS
- Atp6v1g1 (ATPase, H+ transporting, lysosomal V1 subunit G1): part of, ISS; IBA; IEA; ISO
- Atp6v1g2 (ATPase, H+ transporting, lysosomal V1 subunit G2): part of, ISS; IBA
- Atp6v1g3 (ATPase, H+ transporting, lysosomal V1 subunit G3): part of, IBA
- Atp6v1h (ATPase, H+ transporting, lysosomal V1 subunit H): part of, IEA; ISS; IBA

GO term: vacuolar proton-transporting V-type ATPase, V1 domain
The V1 domain of a proton-transporting V-type ATPase found in the vacuolar membrane.
Identifier: GO:0000221
Synonyms: vacuolar hydrogen ion-transporting ATPase V1 domain
Parent terms: is a proton-transporting V-type ATPase, V1 domain; part of vacuolar proton-transporting V-type ATPase complex
Child terms with annotated genes: lysosomal proton-transporting V-type ATPase, V1 domain (1)
